EML2 (Homo sapiens): relations recorded in curated interaction databases

EML2 interacts with BPIFA1 (IntAct/BioGRID) [PMID 32296183]; DHTKD1 (BioGRID) [PMID 35831314]; EIF3F (IntAct/BioGRID) [PMID 32296183]; ELAVL1 (BioGRID) [PMID 19322201]; EML1 (BioGRID) [PMID 33961781]; EML3 (BioGRID) [PMID 25740311]; EXD1 (IntAct/BioGRID) [PMID 25416956, 32296183]; GNAS (BioGRID) [PMID 26344197]; GOT1 (BioGRID) [PMID 33961781]; HNRNPH1 (BioGRID) [PMID 26760575]; IFI35 (IntAct/BioGRID) [PMID 32296183]; IFT88 (IntAct/BioGRID) [PMID 32296183]; INS (BioGRID) [PMID 32457219]; NEK6 (IntAct/BioGRID) [PMID 17353931]; NEK7 (IntAct) [PMID 26496610]; OR2A4 (BioGRID) [PMID 33961781]; PLEKHF2 (IntAct/BioGRID) [PMID 32296183]; PRKN (BioGRID) [PMID 35256949, 35509820]; PTTG2 (IntAct/BioGRID) [PMID 32296183]; REL (IntAct/BioGRID) [PMID 25416956]; RFC5 (IntAct/BioGRID) [PMID 32296183]; SNU13 (BioGRID) [PMID 26344197]; SNX32 (IntAct/BioGRID) [PMID 32296183]; SOX2 (BioGRID) [PMID 34732716]; SPANXA1 (IntAct/BioGRID) [PMID 32296183].
EML2 interacts with SPANXA2 (IntAct/BioGRID) [PMID 32296183]; STX17 (BioGRID) [PMID 33961781]; TOP3B (BioGRID) [PMID 35748872]; TRIM67 (BioGRID) [PMID 36215168]; TTC38 (BioGRID) [PMID 26344197]; TUBA1C (IntAct/BioGRID) [PMID 26496610]; TUBB2A (IntAct/BioGRID) [PMID 26186194, 28514442, 33961781]; TUBB2B (IntAct/BioGRID) [PMID 26186194, 28514442, 33961781]; TUBB3 (IntAct/BioGRID) [PMID 28514442, 33961781]; TUBB4B (BioGRID) [PMID 33961781]; TUBB8 (BioGRID) [PMID 33961781].